GO term: maintenance of granzyme B location in T cell secretory granule
Species: Macaca mulatta
Database: Gene Ontology annotations
Description: A process in which the protease granyme B is maintained in a secretory granule in a T cell and prevented from moving elsewhere.
Identifier: GO:0033382
Synonyms: maintenance of granzyme B localization in T lymphocyte secretory granule; maintenance of granzyme B localization in T-cell secretory granule; maintenance of granzyme B localization in T-lymphocyte secretory granule
Parent terms: is a maintenance of protease location in T cell secretory granule; part of granzyme B localization to T cell secretory granule
Aspect: biological process
Evidence codes: IBA biological aspect of ancestor; IEA electronic annotation

Genes annotated directly (1):
- SRGN (serglycin): involved in, IBA; IEA
